Organism: Homo sapiens
Source: miEAA, miRTarBase mature

microRNAs (30):
hsa-miR-122-5p, hsa-miR-1250-3p, hsa-miR-155-3p, hsa-miR-186-5p, hsa-miR-190a-3p, hsa-miR-192-5p, hsa-miR-215-5p, hsa-miR-24-3p, hsa-miR-26b-5p, hsa-miR-3127-3p, hsa-miR-337-5p, hsa-miR-3662, hsa-miR-3679-3p, hsa-miR-374a-3p, hsa-miR-379-3p, hsa-miR-380-3p, hsa-miR-3924, hsa-miR-411-3p, hsa-miR-4446-5p, hsa-miR-4485-3p, hsa-miR-4495, hsa-miR-4667-3p, hsa-miR-4670-3p, hsa-miR-4700-3p, hsa-miR-600,
hsa-miR-660-5p, hsa-miR-6756-3p, hsa-miR-6759-3p, hsa-miR-6826-3p, hsa-miR-7151-3p

microRNA set: UBE2K
